common bile duct neoplasm
Xenopus laevis, Alliance of Genome Resources disease annotations

Tumor or cancer of the COMMON BILE DUCT including the AMPULLA OF VATER and the SPHINCTER OF ODDI.

Identifier: DOID:4608
Synonyms: common bile duct neoplasms; neoplasm of common bile duct
Parent terms: is a biliary tract benign neoplasm; is a common bile duct disease; is a Bile Duct Neoplasms
Evidence codes: IEA electronic annotation

Associated genes (10):
- apob.S (apolipoprotein B S homeolog): marker via orthology, IEA based on APOB (Hsa)
- apob.L (apolipoprotein B L homeolog): marker via orthology, IEA based on APOB (Hsa)
- tymp.L (thymidine phosphorylase L homeolog): marker via orthology, IEA based on TYMP (Hsa)
- fscn1.S (fascin actin-bundling protein 1 S homeolog): marker via orthology, IEA based on FSCN1 (Hsa)
- fscn1.L (fascin actin-bundling protein 1 L homeolog): marker via orthology, IEA based on FSCN1 (Hsa)
- muc5ac.L (mucin 5AC, oligomeric mucus/gel-forming L homeolog): marker via orthology, IEA based on MUC5AC (Hsa)
- mtap.L (methylthioadenosine phosphorylase L homeolog): marker via orthology, IEA based on MTAP (Hsa)
- muc4.S (mucin 4, cell surface associated S homeolog): marker via orthology, IEA based on MUC4 (Hsa)
- muc5ac.S (mucin 5AC, oligomeric mucus/gel-forming S homeolog): marker via orthology, IEA based on MUC5AC (Hsa)
- muc4.L (mucin 4, cell surface associated L homeolog): marker via orthology, IEA based on MUC4 (Hsa)
